# negative regulation of myelination

Organism: Mus musculus
Source: Gene Ontology annotations
Aspect: biological process
Evidence codes: IBA biological aspect of ancestor; IDA direct assay; IEA electronic annotation; IGI genetic interaction; IMP mutant phenotype; ISO sequence orthology

Any process that stops, prevents, or reduces the frequency, rate or extent of the formation of a myelin sheath around nerve axons.

Genes annotated directly (11):
- Ctsc (cathepsin C): acts upstream of or within, IDA PMID:28251676; IMP PMID:28251676
- Eif2ak3 (eukaryotic translation initiation factor 2 alpha kinase 3): acts upstream of or within, IMP PMID:15911877
- Fig4 (FIG4 phosphoinositide 5-phosphatase): acts upstream of or within, IGI with Mtmr2 (negatively regulates myelination) PMID:22028665; IMP (negatively regulates myelination) PMID:22028665
- Ifng (interferon gamma): acts upstream of or within, IDA PMID:15911877
- Jam2 (junction adhesion molecule 2): involved in, IMP PMID:27499083
- Lpin1 (lipin 1): involved in, ISO
- Mtmr2 (myotubularin related protein 2): acts upstream of or within, IMP (occurs in Schwann cell; occurs in dorsal root ganglion) PMID:19587293; IGI with Fig4 (negatively regulates myelination) PMID:22028665
- Pten (phosphatase and tensin homolog): acts upstream of or within, IMP (negatively regulates myelination) PMID:20448149
- Tmem98 (transmembrane protein 98): involved in, IMP PMID:30249802
- Tnf (tumor necrosis factor): involved in, ISO
- Tnfrsf21 (tumor necrosis factor receptor superfamily, member 21): involved in, IBA; IEA; ISO

Identifier: GO:0031642
Synonyms: down regulation of myelination; down-regulation of myelination; downregulation of myelination
Parent terms: is a regulation of myelination; is a negative regulation of nervous system process; is a negative regulation of cellular process
Regulates: negatively regulates myelination
